Transcription factor: dre4
Species: Drosophila melanogaster
Database: TransmiR v3, ChIP-seq

Level 1: binding at a predicted promoter (21):
dme-mir-2489, dme-mir-1013, dme-mir-10404, dme-mir-4962, dme-mir-282, dme-mir-4957, dme-mir-305, dme-mir-986, dme-mir-275, dme-mir-4985, dme-mir-1010, dme-mir-281-1, dme-mir-315, dme-mir-2493, dme-mir-10, dme-mir-281-2, dme-mir-4955, dme-mir-9388, dme-mir-14, dme-mir-4984, dme-mir-4951
